TBX1 (T-box transcription factor 1)
Homo sapiens, ChEA3 tissue library, other lower GI

Content: genes co-expressed with the factor in samples of this tissue

Co-expressed genes (300):
EPAS1 MFAP4 CTIF RHOB CSF1 MMP2 TIMP2 GNA12 TRAM2 KLHL29 MEF2D RASA3 DKK3 MMP14 VAX2 TGFB1 JDP2 ARHGAP23 FAM219A ECE1 CYP26B1 KCTD10 TPP1 TNS1 TEX261
CACNA1H DVL3 IGFBP4 TFE3 GRK5 PLXNB3 GPNMB HCN2 THBS2 HS3ST3A1 NRROS SH2B3 CAVIN1 AFAP1 RAB7A NID2 PIP5K1C FILIP1L LAMP1 AC004057.1 LOXL2 PEAR1 PCDHGA12 KDM6B MAFG
ATP8B2 LGI3 SPOCK1 SERINC4 AC000078.5 SYNDIG1L SH3PXD2A RIPPLY1 ZBTB4 PRKCA KCNS1 ZFP36L1 BCL9L OLFML2A NCOR2 ADAMTS1 LRP1 PTGFRN TP53I11 COL6A1 PCDHGA3 TBC1D20 NBL1 ABL1 PIEZO1
ICAM5 LDLR SH2B2 NDST1 C14orf132 TMEM179 RP11-958N24.1 TGFBI FBXL7 FADS2 AXL CYP2F2P MAP1LC3B TTYH3 SLC41A1 GJD3 FGFR1 MRC2 LTBP2 FBLN5 LASP1 ANTXR1 CH17-431G21.1 MTSS2 CLMP
PXDN NECAB2 PRNP SH3D19 METRNL PCDHGB7 SYPL2 HDAC4 GDF1 RAI1 COL5A1 GPR176 GPR17 SLC1A5 PLEKHO2 ASAP1 CCN1 CDKN1A RP11-577H5.5 F2R QSOX1 PPM1AP1 PDE4B RUSC2 PLBD2
KDELR3 FAM43A VEGFA PBXIP1 TRIM8 RP11-730A19.9 SGCE CITED2 ADAMTS2 TNFRSF10B MYH9 BDKRB2 EXT1 ALDH1L2 MEIS3P2 FYCO1 GNB1 PLXNA1 MAN2B1 ZMIZ1 SKI RNF112 HTR6 ADRA1D PHF21A
COTL1 CBX7 SQSTM1 CRTAP NPTX1 PRELP ST6GALNAC4P1 EHD3 TGOLN2 FTL ARHGAP24 ARCN1 LOX GORASP2 LATS2 PLAC1 RAPGEF1 WBP1L DAZAP2 MGAT5 ABLIM3 STXBP1 SLC6A9 PLSCR4 S1PR3
ZP1 SLC12A4 L1CAM OTULINL RP11-989E6.13 INSYN2B ANGPTL2 VCL CHAC1 NLRP1 PLEC RCN3 SSTR1 NIBAN1 RP5-878I13.2 MAGOH3P CRISPLD2 RP11-100G15.7 CRTC3 ITGB5 PPP1R18 SEMA7A VAT1L ZFAND3 PKD1P1
POFUT2 LDB1 ATF4 RNF182 COL6A2 KLF7 TSSK5P GS1-184P14.2 KCTD7 BCL2L2-PABPN1 CYTH3 OR2S1P ZC3H7B AGPAT3 CH17-472G23.1 MTND4P14 GAS1 MAU2 ULK1 DNM1P34 BACE1 KLF10 ACVR1 EHD2 SESN2
GOLGA7 IRX2-DT HSD17B1P1 PDGFRB CACNA1C FHL2 MXRA7 LPAR1 HES4 ULBP2 DAG1 CLIP2 MTX1LP FBXO10 SHANK3 RPS26P15 SRPX2 PKD1 NTF4 LAYN SCD ATN1 SLC16A2 PTTG1IP HEG1
TP53INP2 ISCU MIDEAS ANKRD52 INSIG1 DPY19L2P5 SPARC AC255361.1 IGFBP3 DOCK6 NID1 PSAP C1orf198 PCDHGA11 KIRREL1 SELENON ABCA2 SSC5D PHF1 MAP4 ADARB1 AHRR SETD1B RP11-566K19.5 SYNGR3
PCDHGB5 CSRP1 SNX33 RGMB ARHGEF2 CUX1 BCL7B JADE2 PCDHGA4 KIF3C DIP2C MRGPRD GBX2 SPRED2 MPZL1 SIRPA ADM2 TLR9 QRICH1 BRPF3 CD83 AMOTL2 MASP1 MLLT1 HCFC1
